MGAT4D (Homo sapiens): relations recorded in curated interaction databases

MGAT4D interacts with HDLBP (IntAct/BioGRID) [PMID 30021884].